# regionalization

Organism: Gallus gallus
Source: Gene Ontology annotations
Aspect: biological process
Evidence codes: IEA electronic annotation

The pattern specification process that results in the subdivision of an axis or axes in space to define an area or volume in which specific patterns of cell differentiation will take place or in which cells interpret a specific environment.

Genes annotated directly: involved in, IEA (4):
CER1, DLL1, LOC769000, SMAD2

Further genes annotated to more specific terms (140):
- A0A8V0XME4
- A0A8V0XTP1
- A0A8V0XX09
- A0A8V1A7R6
- ACVRL1 (activin A receptor like type 1)
- AIDA (axin interactor, dorsalization associated)
- ALDH1A2 (aldehyde dehydrogenase 1 family member A2)
- ARL13B (ADP ribosylation factor like GTPase 13B)
- ASB2 (ankyrin repeat and SOCS box containing 2)
- ASCL1 (achaete-scute family bHLH transcription factor 1)
- ATP6AP2 (ATPase H+ transporting accessory protein 2)
- ATVR1 (serine/threonine-protein kinase receptor)
- BHLHE40 (basic helix-loop-helix family member e40)
- BHLHE41 (basic helix-loop-helix family member e41)
- BMP4 (bone morphogenetic protein 4)
- BMPR1A (bone morphogenetic protein receptor type 1A)
- BMPR1B (bone morphogenetic protein receptor type 1B)
- C1QA (complement C1q A chain)
- CCDC103 (coiled-coil domain containing 103)
- CCDC39 (coiled-coil domain containing 39)
- CCDC40 (coiled-coil domain containing 40)
- CDX1 (caudal type homeobox 1)
- CDX2 (caudal type homeobox 2)
- CDX4A (caudal type homeobox 4A)
- CELSR2 (cadherin EGF LAG seven-pass G-type receptor 2)
- CFAP45 (cilia and flagella associated protein 45)
- CFC1 (cripto, FRL-1, cryptic family 1)
- CHRD (chordin)
- COBL (cordon-bleu WH2 repeat protein)
- CRB2 (crumbs 2, cell polarity complex component)
- DAW1 (dynein assembly factor with WD repeats 1)
- DLL4 (delta like canonical Notch ligand 4)
- DNAAF1 (dynein axonemal assembly factor 1)
- DNAI1 (dynein axonemal intermediate chain 1)
- DSP (desmoplakin)
- DVL1 (dishevelled segment polarity protein 1)
- ENKUR (enkurin, TRPC channel interacting protein)
- EPHA4 (EPH receptor A4)
- FGF8 (fibroblast growth factor 8)
- FN1 (fibronectin 1)
- FOXB1 (forkhead box B1)
- FOXJ1 (forkhead box J1)
- FOXN4 (forkhead box N4)
- GATA4 (GATA binding protein 4)
- GREM1 (gremlin 1, DAN family BMP antagonist)
- HAND2 (heart and neural crest derivatives expressed 2)
- HES1 (hes family bHLH transcription factor 1)
- HES5B (hes family bHLH transcription factor 5B)
- HES6 (hes family bHLH transcription factor 6)
- HESC (hes family bHLH transcription factor 5C)
- HEY1 (hes related family bHLH transcription factor with YRPW motif 1)
- HEYL (hes related family bHLH transcription factor with YRPW motif like)
- HHEX (hematopoietically expressed homeobox)
- HIPK2 (homeodomain interacting protein kinase 2)
- HOXA3 (homeobox A3)
- HOXA4 (homeobox A4)
- HOXA5 (homeobox A5)
- HOXA6 (homeobox A6)
- HOXA7 (homeobox A7)
- HOXA9 (homeobox A9)
- HOXB3 (homeobox B3)
- HOXB4 (homeobox B4)
- HOXB6 (homeobox B6)
- HOXB7 (homeobox B7)
- HOXB9 (homeobox B9)
- HOXC9 (homeobox C9)
- HOXD3 (homeobox D3)
- HOXD4 (homeobox D4)
- HOXD9 (homeobox D9)
- IHH (indian hedgehog)
- IRX1 (iroquois homeobox 1)
- IRX2 (iroquois homeobox 2)
- ISL1 (ISL LIM homeobox 1)
- KDM2B (lysine demethylase 2B)
- KRIT1 (KRIT1, ankyrin repeat containing)
- LDB1 (LIM domain binding 1)
- LEFTY1 (left-right determination factor 1)
- LHX1 (LIM homeobox 1)
- LOC107051857 (translation initiation factor IF-2-like)
- LOC121107539 (tudor and KH domain containing)
- LOC693258 (noggin 4)
- LRP2 (LDL receptor related protein 2)
- LRRC6 (leucine rich repeat containing 6)
- LRRIQ1 (leucine rich repeats and IQ motif containing 1)
- MESP1 (mesoderm posterior bHLH transcription factor 1)
- MESP2 (mesoderm posterior bHLH transcription factor 2)
- MTF2 (metal response element binding transcription factor 2)
- NEK8 (NIMA related kinase 8)
- NKX3-1 (NK3 homeobox 1)
- NOG (noggin)
- NOG2 (noggin 2)
- NOTCH1 (notch 1)
- NOTCH2 (notch 2)
- NPHP3 (nephrocystin 3)
- NRP2 (neuropilin 2)
- OFD1 (OFD1, centriole and centriolar satellite protein)
- OSR1 (odd-skipped related transciption factor 1)
- PCSK5 (proprotein convertase subtilisin/kexin type 5)
- PIERCE1 (piercer of microtubule wall 1)
- PITX2 (paired like homeodomain 2)
- PKD2 (polycystin 2, transient receptor potential cation channel)
- PLD6 (phospholipase D family member 6)
- PLXNA2 (plexin A2)
- PPP2R3A (protein phosphatase 2 regulatory subunit B''alpha)
- PRICKLE1 (prickle planar cell polarity protein 1)
- PTCH1 (patched 1)
- PTN (pleiotrophin)
- RCJMB04_12m8
- RELN (reelin)
- RIPPLY2 (ripply transcriptional repressor 2)
- SEMA3C (semaphorin 3C)
- SFRP1 (secreted frizzled related protein 1)
- SHH (sonic hedgehog)
- SIX3 (SIX homeobox 3)
- SMAD6 (SMAD family member 6)
- SMO (smoothened, frizzled class receptor)
- SOX2 (SRY-box 2)
- TAF10 (TATA-box binding protein associated factor 10)
- TASOR (transcription activation suppressor)
- TBX18 (T-box transcription factor 18)
- TBX20 (T-box 20)
- TBX3 (T-box transcription factor 3)
- TBXT (T-box transcription factor T)
- TCAP (titin-cap)
- TDRD1 (tudor domain containing 1)
- TDRD5 (tudor domain containing 5)
- TDRD7 (tudor domain containing 7)
- TDRKH (tudor and KH domain containing)
- TGFB2 (transforming growth factor beta 2)
- TIGD5 (tigger transposable element derived 5)
- TLL1 (tolloid like 1)
- TLL2 (tolloid-like 2)
- TSKU (tsukushi, small leucine rich proteoglycan)
- VANGL2 (VANGL planar cell polarity protein 2)
- WLS (wntless Wnt ligand secretion mediator)
- WNT1 (Wnt family member 1)
- WNT11 (Wnt family member 11)
- WNT3A (Wnt family member 3A)
- WNT7B (Wnt family member 7B)
- ZIC3 (Zic family member 3)

Identifier: GO:0003002
Parent terms: is a pattern specification process
Child terms with annotated genes: tripartite regional subdivision (8); ventral midline determination (1); anterior/posterior pattern specification (76); dorsal/ventral pattern formation (26); proximal/distal pattern formation (10); specification of animal organ identity (4); formation of animal organ boundary (1); spinal cord patterning (7); neural tube patterning (5); forebrain regionalization (3); telencephalon regionalization (1); segmentation (36); neural plate regionalization (2); left/right pattern formation (33); vertebrate eye-specific patterning (1)
